ACSL6
Homo sapiens, miEAA, miRTarBase mature

microRNAs (40):
- hsa-miR-1206
- hsa-miR-1281
- hsa-miR-1304-3p
- hsa-miR-1307-3p
- hsa-miR-150-5p
- hsa-miR-1915-3p
- hsa-miR-2116-3p
- hsa-miR-2276-3p
- hsa-miR-34a-5p
- hsa-miR-3921
- hsa-miR-4277
- hsa-miR-4284
- hsa-miR-431-5p
- hsa-miR-4485-5p
- hsa-miR-4524b-3p
- hsa-miR-4638-5p
- hsa-miR-4653-5p
- hsa-miR-4659a-3p
- hsa-miR-4659b-3p
- hsa-miR-4682
- hsa-miR-4713-5p
- hsa-miR-4714-5p
- hsa-miR-4726-3p
- hsa-miR-526b-5p
- hsa-miR-532-3p
- hsa-miR-539-5p
- hsa-miR-5584-3p
- hsa-miR-580-3p
- hsa-miR-618
- hsa-miR-629-3p
- hsa-miR-670-3p
- hsa-miR-6741-3p
- hsa-miR-6764-5p
- hsa-miR-6778-3p
- hsa-miR-6814-5p
- hsa-miR-6840-3p
- hsa-miR-6867-3p
- hsa-miR-6875-3p
- hsa-miR-6890-3p
- hsa-miR-942-5p
